# Mucosa-associated invariant T (MAIT) cell, Undefined, Colorectal cancer liver metastasis

Organism: Homo sapiens
Source: CellMarker 2.0
Tissue: Undefined
Condition: Colorectal cancer liver metastasis

Marker genes (1):
- SLC4A10 (solute carrier family 4 member 10): experiment (PMID 34417225)

Cell Ontology: CL:0000940
Papers: Spatiotemporal Immune Landscape of Colorectal Cancer Liver Metastasis at Single-Cell Level. Cancer discovery 2021 (PMID 34417225)
